Organism: Homo sapiens
Source: KEA3, STRING.bind library
Content: physical partners from STRING

Interacting proteins (8):
KCNH5 MAP3K4 DLAT PDHB KCNH1 PDHA2 PDHA1 DLD

Kinase: PDK3 (pyruvate dehydrogenase kinase 3)
